Organism: Homo sapiens
Source: miEAA, NPInter mature

microRNAs (1):
- hsa-miR-106a-3p

microRNA set: RP5-836N10.1
